# Colitis

Organism: Homo sapiens
Source: DisGeNET, curated associations
Class: Disease or Syndrome

Associated genes (25):
- IL1B (interleukin 1 beta): score 0.60; CTD; 2 papers
- IL10 (interleukin 10): score 0.60; CTD; 4 papers
- IL17A (interleukin 17A): score 0.60; CTD; 1 papers
- PTGS2 (prostaglandin-endoperoxide synthase 2): score 0.60; CTD; 1 papers
- HMOX1 (heme oxygenase 1): score 0.57; CTD; 2 papers
- RELA (RELA proto-oncogene, NF-kB subunit): score 0.55; CTD; 1 papers
- NOS2 (nitric oxide synthase 2): score 0.53; CTD; 2 papers
- MIF (macrophage migration inhibitory factor): score 0.51; CTD; 1 papers
- AHR (aryl hydrocarbon receptor): score 0.40; CTD; 1 papers
- IFNG (interferon gamma): score 0.40; CTD; 1 papers
- IL6 (interleukin 6): score 0.40; CTD; 2 papers
- MPO (myeloperoxidase): score 0.40; CTD; 1 papers
- TNF (tumor necrosis factor): score 0.40; CTD; 2 papers
- IL4 (interleukin 4): score 0.38; CTD; 1 papers
- GCG (glucagon): score 0.36; CTD; 1 papers
- SIRT1 (sirtuin 1): score 0.34; CTD; 3 papers
- IGF1 (insulin like growth factor 1): score 0.32; CTD; 1 papers
- ADAM17 (ADAM metallopeptidase domain 17): score 0.32; CTD; 1 papers
- MADCAM1 (mucosal vascular addressin cell adhesion molecule 1): score 0.32; CTD; 1 papers
- NAMPT (nicotinamide phosphoribosyltransferase): score 0.32; CTD; 1 papers
- ALOX5 (arachidonate 5-lipoxygenase): score 0.31; CTD; 1 papers
- TIMP3 (TIMP metallopeptidase inhibitor 3): score 0.31; CTD; 1 papers
- SRC (SRC proto-oncogene, non-receptor tyrosine kinase): score 0.30; CTD; 1 papers
- TST (thiosulfate sulfurtransferase): score 0.30; CTD; 1 papers
- GHRL (ghrelin and obestatin prepropeptide): score 0.30; CTD; 1 papers

UMLS: C0009319
